# congenital dyserythropoietic anemia type Ia

Organism: Danio rerio
Source: Alliance of Genome Resources disease annotations
Evidence codes: IEA electronic annotation

A congenital dyserythropoietic anemia type I that has material basis in homozygous or compound heterozygous mutation in the CDAN1 gene on chromosome 15q15.2.

Associated genes (1):
- cdan1 (codanin 1): implicated via orthology, IEA based on CDAN1 (Hsa)

Identifier: DOID:0111398
Synonyms: ANEMIA, CONGENITAL DYSERYTHROPOIETIC, TYPE 1A; CDA Ia; CDAN1A; CDAN1-RELATED CONDITION; CDA type Ia
Parent terms: is a autosomal recessive disease; is a congenital dyserythropoietic anemia type I
